# negative regulation of cardiac muscle cell apoptotic process (GO:0010667)

Organism: Mus musculus
Source: miEAA, GO Annotations indirect mature

microRNAs (94):
- mmu-miR-138-5p
- mmu-miR-495-3p
- mmu-miR-1192
- mmu-miR-5135
- mmu-miR-362-5p
- mmu-miR-1904
- mmu-miR-141-3p
- mmu-miR-449a-5p
- mmu-miR-741-3p
- mmu-miR-425-5p
- mmu-miR-200a-3p
- mmu-miR-340-5p
- mmu-miR-5110
- mmu-miR-497a-5p
- mmu-miR-697
- mmu-miR-3473d
- mmu-miR-3097-3p
- mmu-miR-706
- mmu-miR-15a-5p
- mmu-miR-503-5p
- mmu-miR-151-5p
- mmu-miR-1895
- mmu-miR-1187
- mmu-miR-195a-5p
- mmu-miR-3072-3p
- mmu-miR-466p-5p
- mmu-miR-146b-5p
- mmu-miR-217-5p
- mmu-miR-466i-5p
- mmu-miR-363-3p
- mmu-miR-10b-5p
- mmu-miR-199a-5p
- mmu-let-7b-5p
- mmu-miR-297a-5p
- mmu-miR-377-3p
- mmu-miR-335-3p
- mmu-miR-93-5p
- mmu-miR-190a-5p
- mmu-miR-149-5p
- mmu-miR-199b-3p
- mmu-miR-1a-3p
- mmu-miR-210-3p
- mmu-miR-375-3p
- mmu-miR-339-5p
- mmu-miR-3082-5p
- mmu-miR-370-3p
- mmu-miR-466e-5p
- mmu-miR-509-5p
- mmu-miR-429-3p
- mmu-miR-129-5p
- mmu-miR-3572-3p
- mmu-miR-290a-5p
- mmu-miR-7b-5p
- mmu-miR-674-5p
- mmu-miR-466l-5p
- mmu-miR-544-5p
- mmu-miR-29b-3p
- mmu-miR-9-5p
- mmu-miR-539-5p
- mmu-miR-124-3p
- mmu-miR-342-3p
- mmu-miR-466a-5p
- mmu-miR-3074-2-3p
- mmu-miR-22-3p
- mmu-miR-125b-1-3p
- mmu-miR-3074-5p
- mmu-miR-136-5p
- mmu-miR-292a-5p
- mmu-miR-24-3p
- mmu-miR-466d-5p
- mmu-miR-1942
- mmu-miR-34a-5p
- mmu-miR-223-3p
- mmu-miR-1936
- mmu-miR-3105-5p
- mmu-miR-466k
- mmu-miR-17-5p
- mmu-miR-133a-3p
- mmu-miR-320-3p
- mmu-miR-204-5p
- mmu-miR-712-5p
- mmu-miR-384-3p
- mmu-miR-5101
- mmu-miR-26a-5p
- mmu-miR-10a-5p
- mmu-miR-30e-5p
- mmu-miR-717
- mmu-miR-181a-5p
- mmu-miR-3098-3p
- mmu-miR-758-3p
- mmu-miR-199a-3p
- mmu-miR-3105-3p
- mmu-miR-343
- mmu-miR-16-5p
